# neuron apoptotic process

Organism: Danio rerio
Source: ZFIN single-gene phenotypes, by affected structure or process
Aspect: biological process

Any apoptotic process in a neuron, the basic cellular unit of nervous tissue. Each neuron consists of a body, an axon, and dendrites. Their purpose is to receive, conduct, and transmit impulses in the nervous system.

Genes whose perturbation gives this phenotype (13):
- grinab (glutamate ionotropic receptor NMDA type subunit associated protein 1b): (increased occurrence) sb1Tg + MO1-grinab ZDB-PUB-120117-10
- etfdh (electron transfer flavoprotein dehydrogenase): (increased rate) etfdh<p6di/p6di> ZDB-PUB-091221-31
- pigu (phosphatidylinositol glycan anchor biosynthesis, class U): (decreased occurrence) pigu<mi310/mi310> ZDB-PUB-100420-35
- clu (clusterin): (increased occurrence) WT + MO1-clu ZDB-PUB-141202-9
- birc5a (baculoviral IAP repeat containing 5a): (increased occurrence) WT + MO1-birc5a ZDB-PUB-110520-12
- atp6ap1b (ATPase H+ transporting accessory protein 1b): (increased rate) atp6ap1b<hi112Tg/hi112Tg> ZDB-PUB-081008-15
- birc5b (baculoviral IAP repeat containing 5b): (increased occurrence) WT + MO1-birc5b ZDB-PUB-110520-12
- atp6v0d1 (ATPase H+ transporting V0 subunit d1): (increased rate) atp6v0d1<hi2188bTg/hi2188bTg> ZDB-PUB-081008-15
- csrnp1b (cysteine and serine rich nuclear protein 1b): (increased rate) WT + MO1-csrnp1b ZDB-PUB-090629-18; (increased rate) WT + MO2-csrnp1b ZDB-PUB-090629-18
- bicdl1 (BICD family like cargo adaptor 1): (increased occurrence) WT + MO1-bicdl1 + MO2-bicdl1 ZDB-PUB-100408-14
- pink1 (PTEN induced kinase 1): (increased rate) AB + MO1-pink1 + MO2-pink1 ZDB-PUB-080826-16
- lrrk2 (leucine-rich repeat kinase 2): (increased occurrence) WT + MO1-lrrk2 + MO2-lrrk2 ZDB-PUB-100504-5
- epas1b (endothelial PAS domain protein 1b): (increased occurrence) WT + MO2-epas1b ZDB-PUB-110520-12; (increased occurrence) WT + MO1-epas1b ZDB-PUB-110520-12; (increased occurrence) WT + MO1-epas1b + MO4-tp53 ZDB-PUB-110520-12

Identifier: GO:0051402
Synonyms: apoptosis of neuronal cells; apoptosis of neurons; neuron programmed cell death by apoptosis; neuronal cell apoptosis; neuronal cell programmed cell death by apoptosis; programmed cell death of neuronal cells by apoptosis
Parent terms: is a apoptotic process
